Organism: Homo sapiens
Source: DisGeNET, all sources
Class: Disease or Syndrome

Score 0.1 to 0.3 (1):
TREX1

Score below 0.1, mostly text-mined (6):
- TNFRSF8 (TNF receptor superfamily member 8)
- GZMA (granzyme A)
- IL3RA (interleukin 3 receptor subunit alpha)
- JAK1 (Janus kinase 1)
- EXO1 (exonuclease 1)
- STING1 (stimulator of interferon response cGAMP interactor 1)

Disease: Chilblain lupus erythematosus
UMLS: C4551515
